# ZNF624 (zinc finger protein 624)

Organism: Homo sapiens
Source: TransmiR v3, ChIP-seq

Level 1: binding at a predicted promoter (5):
- hsa-mir-8089
- hsa-mir-7-3
- hsa-mir-4749
- hsa-mir-4481
- hsa-mir-12136
